# Voltage-gated channel

Organism: Homo sapiens
Source: Human Protein Atlas

Genes (139):
CLIC4, KCNQ2, GPHRB, KCNG1, CACNB2, SCN3B, HVCN1, CACNA1E, TRPM5, KCNH4, HCN4, KCNJ9, KCNA2, KCND2, KCNJ2, ANO6, KCNK12, CYBB, PKD2, HCN3, KCNMA1, KCNIP4, KCNG2, KCNQ1, TMEM37,
KCNAB3, KCNS2, KCNK5, KCNK4, SCN10A, CACNA1D, CATSPER2, KCNV2, SCN1A, KCNH8, TMEM109, SCN9A, KCNK16, CACNG7, CACNG6, KCNA4, CLIC2, KCNQ3, KCNJ15, KCNJ6, KCNS3, KCNIP3, KCNH6, SCN4A, KCNA1,
KCNK6, KCNS1, KCNK17, CACNG1, CACNA1H, SCN11A, HCN2, KCNH7, KCNJ1, KCNJ4, TPCN1, CACNA1C, KCNJ8, CACNB3, CATSPER4, CACNG2, KCND1, CACNB4, GPHRA, TPCN2, KCNK15, KCNA6, KCNU1, KCNJ3, KCND3,
CLIC3, KCNIP2, KCNG3, KCNH1, KCNF1, KCNB2, KCNJ14, HCN1, CACNA2D2, CATSPER1, SCN8A, CACNA2D3, KCNQ4, KCNG4, CACNB1, CACNA1S, KCNIP1, CACNA1B, KCNB1, KCNJ13, CATSPER3, KCNC3, CLCN2, CACNA1F, CLIC1,
KCNH2, KCNC4, KCNJ11, KCNA7, KCNH5, KCNK10, KCNJ10, KCNK13, NALCN, KCNJ18, CACNA1A, CACNA2D1, KCNE4, KCNC1, CACNA1I, KCNA10, CACNG4, SCN2A, KCNK7, CLIC5, KCNQ5, CLCN1, KCNE2, KCNA5, KCNV1,
KCNJ16, KCNC2, KCNJ12, SCN5A, KCNJ5, CACNG3, CACNG8, KCNA3, CACNA1G, KCNE1, SCN3A, KCNH3, CACNA2D4, CLIC6
